# Hormone ligand-binding receptors

Organism: Homo sapiens
Source: Harmonizome dataset Reactome Pathways
Set type: pathway
Association: protein-pathway associations from curated pathways
Measurement: association by literature curation

Genes (11):
CGA, FSHB, FSHR, GNRH1, GNRH2, GNRHR, GNRHR2, LHB, LHCGR, TSHB, TSHR

Link: http://www.reactome.org/PathwayBrowser/#/R-HSA-375281
